Compound: CD2+
Species: Homo sapiens
Database: DGIdb

Targets (12):
- ASIC2 (acid sensing ion channel subunit 2): blocker; GuideToPharmacology
- CACNA1E (calcium voltage-gated channel subunit alpha1 E): blocker; GuideToPharmacology
- CLCN1 (chloride voltage-gated channel 1): blocker; GuideToPharmacology
- CLCN2 (chloride voltage-gated channel 2): blocker; GuideToPharmacology
- CLCN4 (Cl-/H+ antiporter 4): blocker; GuideToPharmacology
- HVCN1 (hydrogen voltage gated channel 1): blocker; GuideToPharmacology
- NALCN (sodium leak channel, non-selective): blocker; GuideToPharmacology
- PKD2 (polycystin 2, transient receptor potential cation channel): blocker; GuideToPharmacology
- SCN9A (sodium voltage-gated channel alpha subunit 9): blocker; GuideToPharmacology
- TPCN1 (two pore segment channel 1): blocker; GuideToPharmacology
- TRPA1 (transient receptor potential cation channel subfamily A member 1): activator; GuideToPharmacology
- TRPV6 (transient receptor potential cation channel subfamily V member 6): blocker; GuideToPharmacology
